embryonic olfactory bulb interneuron precursor migration (GO:0021831)
Rattus norvegicus, miEAA, GO Annotations indirect mature

microRNAs (1):
rno-miR-124-3p
